microRNA set: sperm plasma membrane (GO:0097524)
Species: Rattus norvegicus
Database: miEAA, GO Annotations indirect mature

microRNAs (1):
rno-miR-1-3p
